activation of Janus kinase activity
Rattus norvegicus, Gene Ontology annotations

The process of introducing a phosphate group to a tyrosine residue of a JAK (Janus Activated Kinase) protein, thereby activating it.

Identifier: GO:0042976
Synonyms: activation of JAK protein; activation of JAK protein by tyrosine phosphorylation; positive regulation of JAK protein activity by tyrosine phosphorylation; tyrosine phosphorylation of JAK protein
Parent terms: is a peptidyl-tyrosine phosphorylation; is a activation of protein kinase activity; part of positive regulation of receptor signaling pathway via JAK-STAT
Aspect: biological process
Evidence codes: ISS sequence or structural similarity

Genes annotated directly (1):
- Jak2 (Janus kinase 2): involved in, ISS
